# UREA

Organism: Homo sapiens
Source: Probes & Drugs

Targets (5):
- LMNA (lamin A/C): biochemical pActivity 6.1
- OR51E2 (olfactory receptor family 51 subfamily E member 2): cellular pActivity 7.64
- DHFR (dihydrofolate reductase): activator
- ALDH1A1 (aldehyde dehydrogenase 1 family member A1): biochemical pActivity 4.4
- LEF: biochemical pActivity 4.5
